Congenital onset (part 2 of 4)
Homo sapiens, Human Phenotype Ontology gene annotations

A phenotypic abnormality that is present at birth.

Identifier: HP:0003577
Synonyms: Onset at birth; Symptoms present at birth
Parent terms: is a Onset

Genes with this phenotype in their diseases, continued:
- TRIM32 (tripartite motif containing 32): Bardet-Biedl syndrome 11 (OMIM:615988)
- ROR2: autosomal recessive Robinow syndrome (OMIM:268310, 2/2)
- TMEM67: RHYNS Syndrome (OMIM:602152, 1/1); COACH syndrome 1 (OMIM:216360, 12/12)
- GTPBP3: combined oxidative phosphorylation defect type 23 (OMIM:616198, 3/11)
- VSX2: isolated microphthalmia 2 (OMIM:610093, 6/6)
- NOP10: Cataracts, Hearing Impairment, Nephrotic Syndrome, and Enterocolitis 2 (OMIM:620425, 2/2)
- COL25A1 (collagen type XXV alpha 1 chain): fibrosis of extraocular muscles, congenital, 5 (OMIM:616219, 3/3)
- REEP1: spinal muscular atrophy, distal, autosomal recessive, 6 (OMIM:620011, 3/3)
- SCN8A: developmental and epileptic encephalopathy, 13 (OMIM:614558, 1/7)
- TMEM107: orofaciodigital syndrome 16 (OMIM:617563, 1/1)
- GINS3: Meier-Gorlin syndrome 9 (OMIM:621512, 9/9)
- ATPAF2: mitochondrial complex V (ATP synthase) deficiency, nuclear type 1 (OMIM:604273, 1/1)
- CFAP53: heterotaxy, visceral, 6, autosomal (OMIM:614779, 2/2)
- PSKH1: cholestasis, progressive familial intrahepatic, 13 (OMIM:620962, 1/6)
- NRCAM: neurodevelopmental disorder with neuromuscular and skeletal abnormalities (OMIM:619833, 8/10)
- UGT1A1: Crigler-Najjar syndrome type 1 (OMIM:218800, 11/11)
- TWIST1: TWIST1-related craniosynostosis (OMIM:123100, 1/2); Sweeney-Cox syndrome (OMIM:617746, 2/2)
- STIL (STIL centriolar assembly protein): microcephaly 7, primary, autosomal recessive (OMIM:612703, 14/14)
- FASTKD5: (OMIM:621431, 1/3)
- LAMC2: epidermolysis bullosa, junctional 3A, intermediate (OMIM:619785, 1/1); epidermolysis bullosa, junctional 3B, severe (OMIM:619786, 2/2); junctional epidermolysis bullosa Herlitz type (OMIM:226700, 1/1)
- LAMA5: bent bone dysplasia syndrome 2 (OMIM:620076, 3/3)
- ARHGEF9: developmental and epileptic encephalopathy, 8 (OMIM:300607, 1/1)
- LFNG: spondylocostal dysostosis 3, autosomal recessive (OMIM:609813, 1/1)
- MAPRE2: skin creases, congenital symmetric circumferential, 2 (OMIM:616734, 4/4)
- CHRNA1: myasthenic syndrome, congenital, 1B, fast-channel (OMIM:608930, 2/2)
- CHRNB1: congenital myasthenic syndrome 2C (OMIM:616314, 3/3); congenital myasthenic syndrome 2A (OMIM:616313, 1/1)
- ELP1: Riley-Day syndrome (OMIM:223900)
- SPRED2: Noonan syndrome 14 (OMIM:619745, 2/3)
- DNAAF19: primary ciliary dyskinesia 17 (OMIM:614679)
- LAMA2: congenital merosin-deficient muscular dystrophy 1A (OMIM:607855, 9/9)
- MECP2: severe neonatal-onset encephalopathy with microcephaly (OMIM:300673, 1/1)
- SASS6: microcephaly 14, primary, autosomal recessive (OMIM:616402, 4/4)
- TUBB1: macrothrombocytopenia, isolated, 1, autosomal dominant (OMIM:613112, 1/1)
- G6PD: anemia, nonspherocytic hemolytic, due to G6PD deficiency (OMIM:300908, 3/19)
- CDK10 (cyclin dependent kinase 10): Al Kaissi syndrome (OMIM:617694, 9/9)
- TM2D3: neurocardiorenal malformation syndrome (OMIM:621379, 2/4)
- SLC6A9: atypical glycine encephalopathy (OMIM:617301)
- ANKH: craniometaphyseal dysplasia, autosomal dominant (OMIM:123000, 1/3)
- PRKAR1B: Marbach-Schaaf neurodevelopmental syndrome (OMIM:619680, 3/6)
- ATP2B2: hearing loss, autosomal dominant 82 (OMIM:619804, 1/11)
- FLT4: lymphatic malformation 1 (OMIM:153100)
- TUFT1: woolly hair-skin fragility syndrome (OMIM:620415, 7/9)
- EPS8L3 (EPS8 signaling adaptor L3): hypotrichosis 5 (OMIM:612841, 1/1)
- GDAP1: Charcot-Marie-Tooth disease, axonal, with vocal cord paresis, autosomal recessive (OMIM:607706, 3/9)
- TRPV6: hyperparathyroidism, transient neonatal (OMIM:618188, 1/6)
- MAPKAPK5: neurocardiofaciodigital syndrome (OMIM:619869, 3/3)
- ECM1: lipoid proteinosis (OMIM:247100, 3/8)
- SUFU: basal cell nevus syndrome 2 (OMIM:620343, 1/2); Joubert syndrome 32 (OMIM:617757, 4/4)
- SNRPB: cerebrocostomandibular syndrome (OMIM:117650, 16/16)
- COL3A1: polymicrogyria with or without vascular-type Ehlers-Danlos syndrome (OMIM:618343, 1/1)
- CATSPER2: Deafness-Infertility Syndrome (OMIM:611102, 10/10)
- ALPK3: cardiomyopathy, familial hypertrophic 27 (OMIM:618052, 3/19)
- PDCD6IP: microcephaly 29, primary, autosomal recessive (OMIM:620047, 2/2)
- CDC42BPB: Chilton-Okur-Chung neurodevelopmental syndrome (OMIM:619841, 6/14)
- NUAK2: anencephaly 2 (OMIM:619452, 3/3)
- F13A1: factor XIII, A subunit, deficiency of (OMIM:613225)
- PTCRA: immunodeficiency 126, susceptibility to (OMIM:620931, 1/9)
- HSPG2: Schwartz-Jampel syndrome type 1 (OMIM:255800, 2/18); Silverman-Handmaker type dyssegmental dysplasia (OMIM:224410, 2/2)
- MCM3AP (minichromosome maintenance complex component 3 associated protein): peripheral neuropathy, autosomal recessive, with or without impaired intellectual development (OMIM:618124, 1/4)
- TRIM44 (TRIM family member 44): aniridia 3 (OMIM:617142, 8/8)
- NPAP1: Prader-Willi syndrome (OMIM:176270, 98/244)
- FTO: lethal polymalformative syndrome, Boissel type (OMIM:612938, 5/8)
- IFIH1: Aicardi-Goutieres syndrome 7 (OMIM:615846, 1/5)
- PEX10: peroxisome biogenesis disorder 6A (Zellweger) (OMIM:614870, 1/1)
- CREB3L1: osteogenesis imperfecta type 16 (OMIM:616229, 1/1)
- B4GALT1: B4GALT1-congenital disorder of glycosylation (OMIM:607091, 1/1)
- SMOC1 (SPARC related modular calcium binding 1): microphthalmia with limb anomalies (OMIM:206920, 4/4)
- NOG: tarsal-carpal coalition syndrome (OMIM:186570)
- NPR2: tall stature-scoliosis-macrodactyly of the great toes syndrome (OMIM:615923, 1/1)
- HCN4: sick sinus syndrome 2, autosomal dominant (OMIM:163800)
- AP4B1: hereditary spastic paraplegia 47 (OMIM:614066)
- DTNA: left ventricular noncompaction 1 (OMIM:604169, 5/6)
- NECTIN1: cleft lip/palate-ectodermal dysplasia syndrome (OMIM:225060)
- MOGS: MOGS-congenital disorder of glycosylation (OMIM:606056, 1/1)
- EFEMP1: cutis laxa, autosomal recessive, type 1d (OMIM:620780, 1/1)
- ST14: autosomal recessive congenital ichthyosis 11 (OMIM:602400, 4/4)
- BBS4: Bardet-Biedl syndrome 4 (OMIM:615982, 3/3)
- PEX1: peroxisome biogenesis disorder 1A (Zellweger) (OMIM:214100, 2/2)
- COCH: hearing loss, autosomal recessive 110 (OMIM:618094, 2/2)
- MYO6: autosomal recessive nonsyndromic hearing loss 37 (OMIM:607821, 6/6)
- PSAP: combined PSAP deficiency (OMIM:611721)
- PRMT7: short stature-brachydactyly-obesity-global developmental delay syndrome (OMIM:617157, 1/1)
- SIAH1: Buratti-Harel syndrome (OMIM:619314, 5/5)
- FAAP100: Fanconi anemia complementation group X (OMIM:621258, 3/4)
- GREB1L: renal hypodysplasia/aplasia 3 (OMIM:617805, 11/11); hearing loss, autosomal dominant 80 (OMIM:619274, 2/2)
- FANCL: Fanconi anemia complementation group L (OMIM:614083, 3/3)
- ESCO2: Roberts-SC phocomelia syndrome (OMIM:268300, 8/8)
- KDSR: erythrokeratodermia variabilis et progressiva 4 (OMIM:617526, 4/4)
- HK1: non-spherocytic hemolytic anemia due to hexokinase deficiency (OMIM:235700)
- KIAA0753: orofaciodigital syndrome XV (OMIM:617127, 1/1)
- LONP1: CODAS syndrome (OMIM:600373, 4/8)
- ASNS: congenital microcephaly - severe encephalopathy - progressive cerebral atrophy syndrome (OMIM:615574, 1/1)
- LMOD3: nemaline myopathy 10 (OMIM:616165, 21/21)
- DLG5 (discs large MAGUK scaffold protein 5): Yuksel-Vogel-Bauer syndrome (OMIM:620703, 1/1)
- ODAD3: primary ciliary dyskinesia 30 (OMIM:616037, 5/5)
- PDX1: pancreatic agenesis 1 (OMIM:260370, 1/1)
- PKD1L1: heterotaxy, visceral, 8, autosomal (OMIM:617205, 3/3)
- INPP5K: muscular dystrophy, congenital, with cataracts and impaired intellectual development (OMIM:617404, 4/12)
- YRDC: Galloway-Mowat syndrome 10 (OMIM:619609, 1/3)
- NPHP3: Renal-Hepatic-Pancreatic Dysplasia 1 (OMIM:208540, 2/3)
- CAV1: partial lipodystrophy, congenital cataracts, and neurodegeneration syndrome (OMIM:606721, 2/3)
- WNT10A: odonto-onycho-dermal dysplasia (OMIM:257980, 2/3)
- VSX1 (visual system homeobox 1): craniofacial anomalies and anterior segment dysgenesis syndrome (OMIM:614195, 1/1)
- CRYAB (crystallin alpha B): cataract 16 multiple types (OMIM:613763, 16/16)
- NAV3: neurodevelopmental disorder with poor or absent speech, dysmorphic facies, and behavioral abnormalities (OMIM:621182, 10/12)
- ALDH18A1: cutis laxa, autosomal dominant 3 (OMIM:616603, 8/8)
- ZFPM2: diaphragmatic hernia 3 (OMIM:610187, 7/8); 46,XY sex reversal 9 (OMIM:616067, 2/2)
- BCAP31: severe motor and intellectual disabilities-sensorineural deafness-dystonia syndrome (OMIM:300475, 5/7)
- ATP8A2: cerebellar ataxia, impaired intellectual development, and dysequilibrium syndrome 4 (OMIM:615268)
- SF3B4: Nager acrofacial dysostosis (OMIM:154400, 9/9)
- SLC37A4: congenital disorder of glycosylation, type IIw (OMIM:619525, 1/1)
- FOSL2: aplasia cutis-enamel dysplasia syndrome (OMIM:620789, 3/5)
- USP48: hearing loss, autosomal dominant 85 (OMIM:620227, 1/8)
- LMBR1: triphalangeal thumb-polysyndactyly syndrome (OMIM:190605, 12/12)
- BSCL2: congenital generalized lipodystrophy type 2 (OMIM:269700)
- PEX19: peroxisome biogenesis disorder 12A (Zellweger) (OMIM:614886, 1/1)
- CALM3: long QT syndrome 16 (OMIM:618782, 1/1)
- NR6A1: oculovertebral syndrome (OMIM:621277, 12/12)
- KIFBP (kinesin family binding protein): Goldberg-Shprintzen syndrome (OMIM:609460)
- IGF2 (insulin like growth factor 2): Silver-Russell syndrome 3 (OMIM:616489, 4/4)
- FREM2: Fraser syndrome 2 (OMIM:617666, 4/4)
- ADAMTS3: hennekam lymphangiectasia-lymphedema syndrome 3 (OMIM:618154, 2/2)
- CEP152: Seckel syndrome 5 (OMIM:613823, 8/8)
- EXOC6B: spondyloepimetaphyseal dysplasia with joint laxity, type 3 (OMIM:618395, 2/2)
- KRT74: autosomal dominant wooly hair (OMIM:194300); ectodermal dysplasia 7, hair/nail type (OMIM:614929, 4/4)
- COL1A2: Ehlers-Danlos syndrome, arthrochalasia type, 2 (OMIM:617821, 1/1); combined osteogenesis imperfecta and Ehlers-Danlos syndrome 2 (OMIM:619120, 3/5)
- SCNM1 (sodium channel modifier 1): orofaciodigital syndrome 19 (OMIM:620107, 4/4)
- PGAP2: hyperphosphatasia with impaired intellectual development syndrome 3 (OMIM:614207, 1/2)
- GUCY2C: intestinal obstruction in the newborn due to guanylate cyclase 2C deficiency (OMIM:614665, 11/11)
- DSE (dermatan sulfate epimerase): Ehlers-Danlos syndrome, musculocontractural type 2 (OMIM:615539, 1/1)
- RNH1 (ribonuclease/angiogenin inhibitor 1): encephalitis, acute, infection-induced, susceptibility to, 12 (OMIM:620461, 1/2)
- NEK9: ARTHROGRYPOSIS, PERTHES DISEASE, AND UPWARD GAZE PALSY (OMIM:614262, 3/3)
- SLC25A12 (solute carrier family 25 member 12): developmental and epileptic encephalopathy, 39 (OMIM:612949, 1/2)
- ABCC6: arterial calcification, generalized, of infancy, 1 (OMIM:208000, 2/2)
- RAB3GAP1: Martsolf Syndrome 2 (OMIM:619420, 2/2)
- RPA1 (replication protein A1): pulmonary fibrosis and/or bone marrow failure, telomere-related, 6 (OMIM:619767, 1/4)
- MCPH1: microcephaly 1, primary, autosomal recessive (OMIM:251200, 7/7)
- AGPAT2: congenital generalized lipodystrophy type 1 (OMIM:608594, 6/8)
- RBM10: TARP syndrome (OMIM:311900, 3/3)
- ZIC1 (Zic family zinc finger 1): craniosynostosis 6 (OMIM:616602, 3/9)
- PRPS1: phosphoribosylpyrophosphate synthetase superactivity (OMIM:300661, 1/1)
- GDF11: vertebral hypersegmentation and orofacial anomalies (OMIM:619122)
- TCF12: hypogonadotropic hypogonadism 26 with or without anosmia (OMIM:619718)
- INPPL1: opsismodysplasia (OMIM:258480, 9/9)
- TUBGCP6: microcephaly and chorioretinopathy 1 (OMIM:251270)
- LARS2: hydrops-lactic acidosis-sideroblastic anemia-multisystemic failure syndrome (OMIM:617021)
- MYL1: congenital myopathy with reduced type 2 muscle fibers (OMIM:618414, 2/2)
- COL6A3: Ullrich congenital muscular dystrophy 1C (OMIM:620728, 2/5)
- MED16: Guillouet-Gordon syndrome (OMIM:621220, 12/18)
- DPAGT1: DPAGT1-congenital disorder of glycosylation (OMIM:608093)
- ACP5: Spondyloenchondrodysplasia with immune dysregulation (OMIM:607944, 2/4)
- PEX2: peroxisome biogenesis disorder 5A (Zellweger) (OMIM:614866, 1/4)
- KAT6A: autosomal dominant intellectual disability-craniofacial anomalies-cardiac defects syndrome (OMIM:616268, 4/4)
- ZSWIM6: acromelic frontonasal dysostosis (OMIM:603671, 8/8)
- MYH9: macrothrombocytopenia and granulocyte inclusions with or without nephritis or sensorineural hearing loss (OMIM:155100, 1/1)
- NIN: Seckel syndrome 7 (OMIM:614851, 2/2)
- ECHS1: mitochondrial short-chain Enoyl-Coa hydratase 1 deficiency (OMIM:616277, 2/2)
- CWC27 (CWC27 spliceosome associated cyclophilin): metaphyseal chondrodysplasia-retinitis pigmentosa syndrome (OMIM:250410, 1/8)
- NUP155: atrial fibrillation, familial, 15 (OMIM:615770, 2/5)
- HS2ST1: neurofacioskeletal syndrome with or without renal agenesis (OMIM:619194, 4/4)
- LMOD2: cardiomyopathy, dilated, 2G (OMIM:619897, 3/3)
- RUNX2: cleidocranial dysplasia 1 (OMIM:119600, 3/3)
- NSUN6: intellectual developmental disorder, autosomal recessive 82 (OMIM:620779, 1/2)
- FGG: congenital afibrinogenemia (OMIM:202400, 5/13)
- CEP63: Seckel syndrome 6 (OMIM:614728, 3/3)
- SERPINE1: congenital plasminogen activator inhibitor type 1 deficiency (OMIM:613329)
- MICOS13: combined oxidative phosphorylation deficiency 37 (OMIM:618329, 2/2)
- MNX1: Currarino triad (OMIM:176450, 22/22)
- SRD5A3 (steroid 5 alpha-reductase 3): SRD5A3-congenital disorder of glycosylation (OMIM:612379, 6/7); Kahrizi syndrome (OMIM:612713, 2/3)
- GTPBP1: neurodevelopmental disorder with characteristic facial and ectodermal features and tetraparesis 1 (OMIM:620888, 4/4)
- DNAAF3 (dynein axonemal assembly factor 3): primary ciliary dyskinesia 2 (OMIM:606763)
- FOXE3: cataract 34 multiple types (OMIM:612968); congenital primary aphakia (OMIM:610256, 3/7)
- ACKR3: oculomotor-abducens synkinesis (OMIM:619215)
- GATA4 (GATA binding protein 4): atrial septal defect 2 (OMIM:607941, 24/24); ventricular septal defect 1 (OMIM:614429); atrioventricular septal defect 4 (OMIM:614430); 1 more
- HOXD13: synpolydactyly type 1 (OMIM:186000)
- ZNF141: polydactyly, postaxial, type A6 (OMIM:615226, 4/4)
- CIROZ: visceral heterotaxy 14 (OMIM:621080, 15/18)
- GRXCR1: autosomal recessive nonsyndromic hearing loss 25 (OMIM:613285, 10/10)
- DMXL2: developmental and epileptic encephalopathy, 81 (OMIM:618663)
- DSG4 (desmoglein 4): hypotrichosis 6 (OMIM:607903, 6/6)
- SRSF1: neurodevelopmental disorder with dysmorphic facies and behavioral abnormalities (OMIM:620489, 1/11)
- PKHD1 (PKHD1 ciliary IPT domain containing fibrocystin/polyductin): polycystic kidney disease 4 (OMIM:263200, 3/16)
- GP1BB: Bernard-Soulier syndrome (OMIM:231200, 1/1)
- CAMK2B: intellectual developmental disorder, autosomal dominant 54 (OMIM:617799, 6/10)
- CFL2: nemaline myopathy 7 (OMIM:610687, 2/2)
- NARS1: neurodevelopmental disorder with microcephaly, impaired language, and gait abnormalities (OMIM:619091, 6/24); neurodevelopmental disorder with microcephaly, impaired language, epilepsy, and gait abnormalities (OMIM:619092, 8/8)
- CRYGB: cataract 39 multiple types (OMIM:615188, 7/7)
- PWRN1: Prader-Willi syndrome (OMIM:176270, 98/244)
- CYP2U1: hereditary spastic paraplegia 56 (OMIM:615030, 1/7)
- KRT81: monilethrix 2 (OMIM:621169, 1/1)
- CAPRIN1: neurodevelopmental disorder with language impairment, autism, and attention deficit-hyperactivity disorder (OMIM:620782, 1/12)
- TUBB (tubulin beta class I): complex cortical dysplasia with other brain malformations 6 (OMIM:615771, 3/3)
- POMK (protein O-mannose kinase): muscular dystrophy-dystroglycanopathy (congenital with brain and eye anomalies), type a, 12 (OMIM:615249)
- BBS2: Bardet-Biedl syndrome 2 (OMIM:615981, 4/4)
- TUBB3: complex cortical dysplasia with other brain malformations 1 (OMIM:614039)
- SLC39A8: SLC39A8-CDG (OMIM:616721)
- ALAD: porphyria due to ALA dehydratase deficiency (OMIM:612740, 1/1)
- BICD2: spinal muscular atrophy, lower extremity-predominant, 2b, prenatal onset, autosomal dominant (OMIM:618291)
- TGM1 (transglutaminase 1): autosomal recessive congenital ichthyosis 1 (OMIM:242300, 17/17)
- SCARF2: van den Ende-Gupta syndrome (OMIM:600920, 4/4)
- SEL1L: neurodevelopmental disorder with hypotonia, poor growth, dysmorphic facies, and agammaglobulinemia (OMIM:621068, 5/5)
- TRIM33: Developmental Dysplasia of the Hip 4 (OMIM:621311, 4/4)
- WNT5A: autosomal dominant Robinow syndrome 1 (OMIM:180700, 6/6)
- RPL15: Diamond-Blackfan anemia 12 (OMIM:615550, 1/1)
- ZC4H2 (zinc finger C4H2-type containing): Wieacker-Wolff syndrome (OMIM:314580)
- SNUPN: muscular dystrophy, limb-girdle, autosomal recessive 29 (OMIM:620793, 8/18)
- MYF5: ophthalmoplegia, external, with rib and vertebral anomalies (OMIM:618155, 5/5)
- AXIN1: craniometadiaphyseal osteosclerosis with hip dysplasia (OMIM:620558, 1/5)
- LAMB3: junctional epidermolysis bullosa, non-Herlitz type (OMIM:226650, 3/3); junctional epidermolysis bullosa Herlitz type (OMIM:226700, 1/1)
- COL2A1: Torrance type platyspondylic dysplasia (OMIM:151210, 2/2); Kniest dysplasia (OMIM:156550, 1/1); spondyloperipheral dysplasia (OMIM:271700, 1/1)
- GJA1 (gap junction protein alpha 1): oculodentodigital dysplasia, autosomal recessive (OMIM:257850, 2/2); autosomal dominant palmoplantar keratoderma and congenital alopecia (OMIM:104100, 2/2)
- VLDLR: cerebellar ataxia, impaired intellectual development, and dysequilibrium syndrome 1 (OMIM:224050)
- BRF1: cerebellar-facial-dental syndrome (OMIM:616202, 6/6)
- CCDC88A: PEHO-like syndrome (OMIM:617507, 3/3)
- YIF1B: Kaya-Barakat-Masson syndrome (OMIM:619125, 1/5)
- GRHL3: van der Woude syndrome 2 (OMIM:606713, 27/27)
- BBS12: Bardet-Biedl syndrome 12 (OMIM:615989, 5/5)
- STAG2: Mullegama-Klein-Martinez syndrome (OMIM:301022, 1/1)
- MITF (melanocyte inducing transcription factor): Tietz syndrome (OMIM:103500, 11/11); coloboma, osteopetrosis, microphthalmia, macrocephaly, albinism, and deafness (OMIM:617306, 2/2); Waardenburg syndrome type 2A (OMIM:193510, 8/8)
- TBC1D8B: nephrotic syndrome, type 20 (OMIM:301028, 2/6)
- CABP2: autosomal recessive nonsyndromic hearing loss 93 (OMIM:614899)
- STAC3: Bailey-Bloch congenital myopathy (OMIM:255995, 2/2)
- TUBB4B: Leber congenital amaurosis with early-onset deafness (OMIM:617879, 3/6)
- COA6 (cytochrome c oxidase assembly factor 6): cardioencephalomyopathy, fatal infantile, due to cytochrome c oxidase deficiency 4 (OMIM:616501, 1/1)
- MSRB3: autosomal recessive nonsyndromic hearing loss 74 (OMIM:613718)
- PALB2: Fanconi anemia complementation group N (OMIM:610832, 1/1)
- CFAP45: visceral heterotaxy 11 (OMIM:619608, 1/3)
- CITED2: ventricular septal defect 2 (OMIM:614431, 1/1)
- EED: Cohen-Gibson syndrome (OMIM:617561)
- FBN1: stiff skin syndrome (OMIM:184900, 8/8)
- FOXRED1: mitochondrial complex I deficiency, nuclear type 19 (OMIM:618241, 1/1)
- SULT2B1: ichthyosis, congenital, autosomal recessive 14 (OMIM:617571, 6/6)
- ITPR1: spinocerebellar ataxia type 29 (OMIM:117360, 26/32); aniridia-cerebellar ataxia-intellectual disability syndrome (OMIM:206700, 10/12)
- NDUFA6: mitochondrial complex I deficiency, nuclear type 33 (OMIM:618253, 1/4)
- TYMS: digenic dyskeratosis congenita (OMIM:620040, 2/9)
- SF3B2: craniofacial microsomia 1 (OMIM:164210, 8/8)
- VIM: cataract 30 (OMIM:116300, 3/3)
- TMEM106B: leukodystrophy, hypomyelinating, 16 (OMIM:617964, 1/4)
- PTPMT1: neurodevelopmental disorder with ataxia and brain abnormalities (OMIM:621199, 2/6)
- ZBTB24: immunodeficiency-centromeric instability-facial anomalies syndrome 2 (OMIM:614069)
- TOE1: pontocerebellar hypoplasia type 7 (OMIM:614969)
- RPS28: Diamond-Blackfan anemia 15 with mandibulofacial dysostosis (OMIM:606164, 2/2)
- LEMD3: Buschke-Ollendorff syndrome (OMIM:166700, 1/1)
- EXOSC9: pontocerebellar hypoplasia, type 1D (OMIM:618065, 2/3)
- AVPR2: diabetes insipidus, nephrogenic, X-linked (OMIM:304800, 3/3)
- SELENBP1: extraoral halitosis due to methanethiol oxidase deficiency (OMIM:618148, 2/4)
- TKT: transketolase deficiency (OMIM:617044, 5/5)
- EFEMP2: cutis laxa, autosomal recessive, type 1B (OMIM:614437, 2/2)
- GORAB: geroderma osteodysplasticum (OMIM:231070, 8/8)
- SSR4: SSR4-congenital disorder of glycosylation (OMIM:300934)
- LRP2: Donnai-Barrow syndrome (OMIM:222448, 4/4)
- FLNB: atelosteogenesis type I (OMIM:108720, 1/1)
- DCDC2: autosomal recessive nonsyndromic hearing loss 66 (OMIM:610212, 8/8)
- CCDC32: cardiofacioneurodevelopmental syndrome (OMIM:619123, 2/2)
- TMEM132E: hearing loss, autosomal recessive 99 (OMIM:618481, 2/2)
- FOXI3: craniofacial microsomia 2 (OMIM:620444, 10/10)
- DSP: arrhythmogenic cardiomyopathy with wooly hair and keratoderma (OMIM:605676, 2/2)
- MEGF8: MEGF8-related Carpenter syndrome (OMIM:614976, 5/5)
- PEX3: peroxisome biogenesis disorder 10B (OMIM:617370, 1/1)
- YAP1 (Yes1 associated transcriptional regulator): coloboma, ocular, with or without hearing impairment, cleft lip/palate, and/or impaired intellectual development (OMIM:120433, 13/13)
- CD320: methylmalonic acidemia due to transcobalamin receptor defect (OMIM:613646, 1/1)
- ACVR1: fibrodysplasia ossificans progressiva (OMIM:135100, 1/1)
- SHMT2: neurodevelopmental disorder with cardiomyopathy, spasticity, and brain abnormalities (OMIM:619121, 4/5)
- KLK11: ichthyosis with erythrokeratoderma (OMIM:620507, 8/8)
- IRF6: autosomal dominant popliteal pterygium syndrome (OMIM:119500, 6/6); van der Woude syndrome 1 (OMIM:119300, 24/24)
- PIGY: hyperphosphatasia with impaired intellectual development syndrome 6 (OMIM:616809, 2/2)
- QRICH1: Ververi-Brady syndrome 1 (OMIM:617982, 2/2)
- KNL1: microcephaly 4, primary, autosomal recessive (OMIM:604321, 4/4)
- DPYD: dihydropyrimidine dehydrogenase deficiency (OMIM:274270, 3/18)
- SNHG14: Prader-Willi syndrome (OMIM:176270, 98/244)
- MKRN3: Prader-Willi syndrome (OMIM:176270, 98/244)
- DOLK: DK1-congenital disorder of glycosylation (OMIM:610768, 2/4)
- HSD3B2 (hydroxy-delta-5-steroid dehydrogenase, 3 beta- and steroid delta-isomerase 2): congenital adrenal hyperplasia due to 3-beta-hydroxysteroid dehydrogenase deficiency (OMIM:201810, 4/4)
- KCNJ10: autosomal recessive nonsyndromic hearing loss 4 (OMIM:600791, 10/10)
- ZSCAN10: otofacial neurodevelopmental syndrome (OMIM:620910, 6/7)
- TBX3: ulnar-mammary syndrome (OMIM:181450, 2/3)
- NUS1: congenital disorder of glycosylation, type Iaa (OMIM:617082, 2/2)
- KRT5: Generalized Severe Epidermolysis Bullosa Simplex 2A (OMIM:619555, 13/13); epidermolysis bullosa simplex 2B, generalized intermediate (OMIM:619588); epidermolysis bullosa simplex 2d, generalized, intermediate or severe, autosomal recessive (OMIM:619599, 3/3); 3 more
- MPZ: neuropathy, congenital hypomyelinating, 2 (OMIM:618184, 1/1)
- ALDH1A3: isolated microphthalmia 8 (OMIM:615113, 6/6)
- EIF3F: intellectual developmental disorder, autosomal recessive 67 (OMIM:618295)
- SOX9: campomelic dysplasia (OMIM:114290, 5/5)
- CDAN1: anemia, congenital dyserythropoietic, type 1a (OMIM:224120, 1/1)
- FGFR2: Beare-Stevenson cutis gyrata syndrome (OMIM:123790, 1/1); bent bone dysplasia syndrome 1 (OMIM:614592, 4/4); Apert syndrome (OMIM:101200, 4/4)
- MAF: cataract 21 multiple types (OMIM:610202, 1/8)
- AK2: reticular dysgenesis (OMIM:267500, 1/1)
- PDHX: pyruvate dehydrogenase E3-binding protein deficiency (OMIM:245349)
- ANO1: intestinal dysmotility syndrome (OMIM:620045, 1/2)
- NCAPH: microcephaly 23, primary, autosomal recessive (OMIM:617985, 1/1)
- ARHGEF2: neurodevelopmental disorder with midbrain and hindbrain malformations (OMIM:617523, 2/2)
- ITGA8: renal hypodysplasia/aplasia 1 (OMIM:191830, 4/4)
- IFT122: cranioectodermal dysplasia 1 (OMIM:218330, 2/2)
- AP4E1: hereditary spastic paraplegia 51 (OMIM:613744)
- RPS6KC1: neurodevelopmental disorder with spasticity, thin corpus callosum, and decreased brain white matter (OMIM:621460, 3/11)
- MYO7A: autosomal recessive nonsyndromic hearing loss 2 (OMIM:600060)
- ARCN1: short stature, rhizomelic, with microcephaly, micrognathia, and developmental delay (OMIM:617164, 4/4)
- DRG1: Tan-Almurshedi syndrome (OMIM:620641, 4/4)
- TBCE: encephalopathy, progressive, with amyotrophy and optic atrophy (OMIM:617207, 1/6); hypoparathyroidism-retardation-dysmorphism syndrome (OMIM:241410, 1/1)
- RECQL4: Baller-Gerold syndrome (OMIM:218600, 1/6)
- COL18A1: Knobloch syndrome 1 (OMIM:267750, 6/6)
- FBN2: congenital contractural arachnodactyly (OMIM:121050, 5/5)
- ATP6V1A: autosomal recessive cutis laxa type 2D (OMIM:617403, 3/3)
- BCS1L: mitochondrial complex III deficiency nuclear type 1 (OMIM:124000, 2/2)
- PAFAH1B1: lissencephaly due to LIS1 mutation (OMIM:607432)
- TTC8: Bardet-Biedl syndrome 8 (OMIM:615985, 8/8)
- RUSC2: intellectual developmental disorder, autosomal recessive 61 (OMIM:617773, 3/3)
